Organism: Rattus norvegicus
Source: miEAA, GO Annotations indirect mature

microRNAs (2):
rno-miR-7a-5p rno-miR-7b

microRNA set: DNA ADP-ribosylation (GO:0030592)
